# Autophagy - animal (part 1 of 2)

Organism: Homo sapiens
Source: miEAA, KEGG mature

microRNAs (1792):
hsa-miR-641, hsa-miR-6880-5p, hsa-miR-4722-5p, hsa-miR-1273h-3p, hsa-miR-548av-3p, hsa-miR-2117, hsa-miR-301a-5p, hsa-miR-552-5p, hsa-miR-590-3p, hsa-miR-4720-3p, hsa-miR-6773-3p, hsa-miR-93-3p, hsa-miR-4742-3p, hsa-miR-6837-5p, hsa-miR-939-5p, hsa-miR-4778-3p, hsa-miR-3972, hsa-miR-3175, hsa-miR-27a-5p, hsa-miR-29c-3p, hsa-miR-6844, hsa-miR-429, hsa-miR-6819-5p, hsa-miR-802, hsa-miR-6782-5p,
hsa-miR-185-5p, hsa-miR-16-1-3p, hsa-miR-4470, hsa-miR-34b-3p, hsa-miR-633, hsa-miR-5010-3p, hsa-miR-1304-3p, hsa-miR-548b-3p, hsa-miR-335-5p, hsa-miR-548ab, hsa-miR-3674, hsa-miR-3975, hsa-miR-6818-5p, hsa-miR-151b, hsa-miR-1233-3p, hsa-miR-452-5p, hsa-miR-4755-3p, hsa-miR-520f-3p, hsa-miR-219b-3p, hsa-miR-548k, hsa-miR-1185-1-3p, hsa-miR-520a-5p, hsa-miR-20b-3p, hsa-miR-574-5p, hsa-miR-134-3p,
hsa-miR-4272, hsa-miR-483-3p, hsa-miR-4760-3p, hsa-miR-4653-3p, hsa-miR-563, hsa-miR-500b-5p, hsa-miR-4703-3p, hsa-miR-4314, hsa-miR-584-5p, hsa-miR-548ay-5p, hsa-miR-573, hsa-miR-106b-3p, hsa-miR-485-5p, hsa-miR-3529-3p, hsa-miR-383-5p, hsa-miR-4458, hsa-miR-5684, hsa-miR-432-5p, hsa-miR-6829-3p, hsa-miR-3143, hsa-miR-6796-3p, hsa-let-7b-3p, hsa-miR-3973, hsa-miR-338-3p, hsa-miR-3065-5p,
hsa-miR-4427, hsa-miR-3137, hsa-miR-4483, hsa-miR-522-3p, hsa-miR-4735-5p, hsa-miR-3619-3p, hsa-miR-6786-3p, hsa-miR-301b-5p, hsa-miR-548ah-3p, hsa-miR-3190-3p, hsa-miR-33a-3p, hsa-miR-520g-3p, hsa-miR-1285-3p, hsa-miR-548ar-3p, hsa-miR-6882-5p, hsa-miR-3612, hsa-miR-676-5p, hsa-miR-18b-3p, hsa-miR-144-3p, hsa-miR-1275, hsa-miR-499a-5p, hsa-miR-100-5p, hsa-miR-7853-5p, hsa-miR-147a, hsa-miR-181d-5p,
hsa-miR-146b-5p, hsa-miR-1304-5p, hsa-miR-323a-5p, hsa-miR-20b-5p, hsa-miR-6740-5p, hsa-miR-5698, hsa-miR-6507-5p, hsa-miR-548f-5p, hsa-miR-4687-3p, hsa-miR-1227-3p, hsa-miR-652-3p, hsa-miR-6736-3p, hsa-miR-4650-3p, hsa-miR-4443, hsa-miR-2861, hsa-miR-346, hsa-miR-6862-5p, hsa-miR-27b-5p, hsa-miR-4774-5p, hsa-miR-4671-3p, hsa-miR-520e-3p, hsa-miR-5584-3p, hsa-miR-4670-3p, hsa-miR-889-5p, hsa-miR-218-2-3p,
hsa-miR-7156-5p, hsa-miR-508-5p, hsa-miR-4328, hsa-miR-4793-3p, hsa-miR-7856-5p, hsa-miR-4764-5p, hsa-miR-632, hsa-miR-558, hsa-miR-2681-5p, hsa-miR-215-3p, hsa-miR-9500, hsa-miR-6775-5p, hsa-miR-505-3p, hsa-miR-6794-3p, hsa-miR-6883-3p, hsa-miR-1291, hsa-miR-3120-3p, hsa-miR-7978, hsa-miR-6791-3p, hsa-miR-4699-3p, hsa-miR-548bb-5p, hsa-miR-4761-5p, hsa-miR-8069, hsa-miR-6780a-3p, hsa-miR-5696,
hsa-miR-557, hsa-miR-6877-5p, hsa-miR-1287-3p, hsa-miR-5583-3p, hsa-miR-630, hsa-miR-3130-5p, hsa-miR-1908-5p, hsa-miR-6851-5p, hsa-miR-134-5p, hsa-miR-3918, hsa-miR-6084, hsa-miR-4311, hsa-miR-4761-3p, hsa-miR-582-5p, hsa-miR-6730-3p, hsa-miR-3145-5p, hsa-miR-488-3p, hsa-miR-1178-3p, hsa-miR-6769b-5p, hsa-miR-1225-5p, hsa-miR-526b-3p, hsa-miR-30a-5p, hsa-miR-592, hsa-miR-7113-3p, hsa-miR-6795-5p,
hsa-miR-6763-3p, hsa-miR-513a-3p, hsa-miR-4789-3p, hsa-miR-3935, hsa-miR-6511b-5p, hsa-miR-7158-3p, hsa-miR-221-5p, hsa-miR-6086, hsa-miR-6859-3p, hsa-miR-6836-3p, hsa-miR-7-5p, hsa-miR-154-3p, hsa-miR-4252, hsa-miR-8075, hsa-miR-519c-3p, hsa-miR-3677-3p, hsa-miR-3180-5p, hsa-miR-5572, hsa-miR-1288-5p, hsa-miR-4732-5p, hsa-miR-4514, hsa-miR-5590-3p, hsa-miR-6514-5p, hsa-miR-8055, hsa-miR-638,
hsa-miR-4786-3p, hsa-miR-4784, hsa-miR-648, hsa-miR-6789-3p, hsa-miR-6883-5p, hsa-miR-130a-5p, hsa-miR-3119, hsa-miR-4492, hsa-miR-4423-5p, hsa-miR-651-5p, hsa-miR-342-3p, hsa-miR-548e-3p, hsa-miR-552-3p, hsa-miR-200b-5p, hsa-miR-6893-5p, hsa-miR-1914-3p, hsa-miR-6836-5p, hsa-miR-5589-5p, hsa-miR-367-3p, hsa-miR-4676-3p, hsa-miR-4712-3p, hsa-miR-6742-3p, hsa-miR-146a-3p, hsa-miR-23b-5p, hsa-miR-378d,
hsa-miR-548d-5p, hsa-miR-548c-5p, hsa-miR-6826-5p, hsa-miR-4291, hsa-miR-3680-5p, hsa-miR-6769a-3p, hsa-miR-4301, hsa-miR-1284, hsa-miR-6845-3p, hsa-miR-4701-3p, hsa-miR-3689c, hsa-miR-5582-3p, hsa-miR-433-3p, hsa-miR-206, hsa-miR-4664-5p, hsa-miR-4305, hsa-miR-223-5p, hsa-miR-4677-3p, hsa-miR-200a-5p, hsa-miR-16-5p, hsa-miR-17-5p, hsa-miR-548am-5p, hsa-miR-10a-5p, hsa-miR-329-3p, hsa-miR-4451,
hsa-miR-3163, hsa-miR-4771, hsa-miR-4430, hsa-miR-326, hsa-miR-6083, hsa-miR-30d-5p, hsa-miR-371b-5p, hsa-miR-383-3p, hsa-miR-4744, hsa-miR-606, hsa-miR-6895-3p, hsa-miR-186-5p, hsa-miR-192-3p, hsa-miR-2682-5p, hsa-miR-4280, hsa-miR-1184, hsa-miR-6812-5p, hsa-miR-3160-5p, hsa-miR-6720-5p, hsa-miR-6823-5p, hsa-miR-4756-3p, hsa-miR-766-3p, hsa-miR-509-5p, hsa-miR-7161-3p, hsa-miR-3126-5p,
hsa-miR-6804-5p, hsa-miR-5189-3p, hsa-miR-4275, hsa-miR-6744-3p, hsa-miR-29a-3p, hsa-miR-3064-5p, hsa-miR-422a, hsa-miR-140-5p, hsa-miR-4685-5p, hsa-miR-370-3p, hsa-miR-4767, hsa-miR-4716-5p, hsa-miR-658, hsa-miR-4510, hsa-miR-4274, hsa-miR-215-5p, hsa-miR-4766-3p, hsa-miR-875-3p, hsa-miR-497-5p, hsa-miR-4748, hsa-miR-6072, hsa-miR-4685-3p, hsa-miR-3926, hsa-miR-4281, hsa-miR-4638-3p,
hsa-miR-103b, hsa-miR-4298, hsa-miR-4799-5p, hsa-miR-222-3p, hsa-miR-622, hsa-miR-6799-5p, hsa-miR-940, hsa-miR-4682, hsa-miR-1909-3p, hsa-miR-4766-5p, hsa-miR-4477a, hsa-miR-365a-3p, hsa-miR-4489, hsa-miR-135a-5p, hsa-miR-320a-3p, hsa-miR-6735-5p, hsa-miR-6848-3p, hsa-miR-3934-5p, hsa-miR-6852-5p, hsa-miR-8060, hsa-miR-30e-5p, hsa-miR-548au-3p, hsa-miR-6131, hsa-miR-524-5p, hsa-miR-142-3p,
hsa-miR-3196, hsa-miR-4511, hsa-miR-20a-5p, hsa-miR-3188, hsa-miR-6859-5p, hsa-miR-548j-5p, hsa-miR-555, hsa-miR-6857-5p, hsa-miR-7976, hsa-miR-3165, hsa-miR-210-5p, hsa-miR-5681b, hsa-miR-4776-5p, hsa-miR-3927-5p, hsa-miR-649, hsa-miR-6752-5p, hsa-miR-4804-3p, hsa-miR-6868-3p, hsa-miR-4783-3p, hsa-miR-4648, hsa-miR-625-3p, hsa-miR-6783-5p, hsa-miR-4491, hsa-miR-525-5p, hsa-miR-431-5p,
hsa-miR-4645-5p, hsa-miR-6890-5p, hsa-miR-1248, hsa-miR-6792-3p, hsa-miR-181b-3p, hsa-miR-4450, hsa-miR-5682, hsa-miR-4482-3p, hsa-miR-6738-5p, hsa-miR-4673, hsa-miR-4319, hsa-miR-5007-5p, hsa-miR-3121-5p, hsa-miR-190b-5p, hsa-miR-4475, hsa-miR-1202, hsa-miR-873-3p, hsa-miR-5591-5p, hsa-miR-1207-3p, hsa-miR-507, hsa-miR-3679-5p, hsa-miR-5693, hsa-miR-1908-3p, hsa-miR-378f, hsa-miR-515-5p,
hsa-miR-1268b, hsa-miR-758-5p, hsa-miR-4793-5p, hsa-miR-1298-5p, hsa-miR-4687-5p, hsa-miR-519c-5p, hsa-miR-4288, hsa-miR-4749-3p, hsa-miR-1914-5p, hsa-miR-28-5p, hsa-miR-21-3p, hsa-miR-761, hsa-miR-6085, hsa-miR-4283, hsa-miR-6802-3p, hsa-miR-1343-5p, hsa-miR-5581-5p, hsa-miR-22-3p, hsa-miR-6870-5p, hsa-miR-384, hsa-miR-4460, hsa-miR-4796-3p, hsa-miR-3156-5p, hsa-miR-4438, hsa-miR-2115-3p,
hsa-miR-1910-3p, hsa-miR-6855-3p, hsa-miR-4714-5p, hsa-miR-4739, hsa-miR-4636, hsa-miR-3652, hsa-miR-4433a-3p, hsa-miR-1322, hsa-miR-5692c, hsa-miR-3158-5p, hsa-miR-588, hsa-miR-1255b-5p, hsa-miR-374c-5p, hsa-miR-3662, hsa-miR-3139, hsa-miR-1273h-5p, hsa-miR-125b-2-3p, hsa-miR-4465, hsa-miR-548as-5p, hsa-miR-3117-5p, hsa-miR-6873-3p, hsa-miR-3180-3p, hsa-miR-5697, hsa-miR-513c-3p, hsa-miR-495-5p,
hsa-miR-1226-5p, hsa-miR-8071, hsa-miR-4756-5p, hsa-miR-498-5p, hsa-miR-149-5p, hsa-miR-5582-5p, hsa-miR-548ap-5p, hsa-miR-4433b-3p, hsa-miR-3916, hsa-miR-6728-3p, hsa-miR-29b-3p, hsa-miR-23b-3p, hsa-miR-4330, hsa-miR-302c-5p, hsa-miR-661, hsa-miR-3677-5p, hsa-miR-6832-5p, hsa-miR-7159-5p, hsa-miR-7109-3p, hsa-miR-584-3p, hsa-miR-885-3p, hsa-miR-6741-3p, hsa-miR-296-3p, hsa-miR-586, hsa-miR-298,
hsa-miR-4721, hsa-miR-3942-3p, hsa-miR-4684-3p, hsa-miR-519b-3p, hsa-miR-26a-2-3p, hsa-miR-4734, hsa-miR-451a, hsa-miR-491-5p, hsa-miR-5692a, hsa-miR-4638-5p, hsa-miR-7154-5p, hsa-miR-130b-5p, hsa-miR-125a-5p, hsa-miR-6130, hsa-miR-204-5p, hsa-miR-1268a, hsa-miR-5089-3p, hsa-miR-15a-5p, hsa-miR-3614-3p, hsa-miR-181b-5p, hsa-miR-374a-3p, hsa-miR-6762-3p, hsa-miR-6750-5p, hsa-miR-518c-3p, hsa-miR-1-3p,
hsa-miR-3173-5p, hsa-miR-195-5p, hsa-miR-4726-5p, hsa-miR-6847-3p, hsa-miR-583, hsa-miR-3606-5p, hsa-miR-4299, hsa-miR-18a-5p, hsa-miR-4746-5p, hsa-miR-513c-5p, hsa-miR-6849-3p, hsa-miR-148b-5p, hsa-miR-136-5p, hsa-miR-6722-3p, hsa-miR-6124, hsa-miR-491-3p, hsa-miR-377-5p, hsa-miR-141-5p, hsa-miR-490-3p, hsa-miR-3201, hsa-miR-5192, hsa-miR-6165, hsa-miR-4697-3p, hsa-miR-4681, hsa-miR-4632-3p,
hsa-miR-7-1-3p, hsa-let-7f-2-3p, hsa-miR-3132, hsa-miR-4757-3p, hsa-miR-218-5p, hsa-miR-6778-5p, hsa-miR-6764-3p, hsa-miR-6864-3p, hsa-miR-6834-5p, hsa-miR-5580-3p, hsa-miR-98-5p, hsa-miR-5194, hsa-miR-6858-3p, hsa-miR-543, hsa-miR-576-5p, hsa-miR-219a-1-3p, hsa-miR-1305, hsa-miR-6807-5p, hsa-miR-125b-5p, hsa-miR-4494, hsa-miR-936, hsa-miR-9-5p, hsa-miR-483-5p, hsa-miR-320d, hsa-miR-548h-3p,
hsa-miR-6799-3p, hsa-miR-4422, hsa-miR-363-5p, hsa-miR-183-5p, hsa-miR-6766-5p, hsa-miR-548e-5p, hsa-miR-2113, hsa-miR-4440, hsa-miR-93-5p, hsa-miR-4528, hsa-miR-5584-5p, hsa-miR-4725-3p, hsa-miR-34a-5p, hsa-miR-1587, hsa-miR-520d-3p, hsa-miR-4695-5p, hsa-miR-4715-3p, hsa-miR-1257, hsa-miR-608, hsa-miR-548x-5p, hsa-miR-15b-5p, hsa-miR-4437, hsa-miR-6733-5p, hsa-miR-7855-5p, hsa-miR-3160-3p,
hsa-miR-153-5p, hsa-miR-7159-3p, hsa-miR-3157-5p, hsa-miR-6127, hsa-miR-6861-3p, hsa-miR-4677-5p, hsa-miR-646, hsa-miR-1307-3p, hsa-miR-6731-5p, hsa-miR-371a-3p, hsa-miR-6765-3p, hsa-miR-7977, hsa-miR-330-5p, hsa-miR-3124-3p, hsa-miR-6069, hsa-miR-3663-3p, hsa-miR-494-3p, hsa-miR-6835-3p, hsa-miR-432-3p, hsa-miR-217-5p, hsa-miR-181a-5p, hsa-miR-875-5p, hsa-miR-6810-3p, hsa-miR-6893-3p, hsa-miR-3617-5p,
hsa-miR-101-3p, hsa-miR-6887-3p, hsa-miR-6751-3p, hsa-miR-7155-5p, hsa-miR-660-3p, hsa-miR-744-3p, hsa-miR-4659b-3p, hsa-miR-663b, hsa-miR-122b-5p, hsa-miR-3166, hsa-miR-4428, hsa-miR-133b, hsa-miR-6875-3p, hsa-miR-203a-3p, hsa-miR-4701-5p, hsa-miR-6506-5p, hsa-miR-518f-5p, hsa-miR-500a-3p, hsa-miR-4297, hsa-miR-34a-3p, hsa-miR-526a-5p, hsa-miR-1207-5p, hsa-miR-637, hsa-miR-1303, hsa-miR-181b-2-3p,
hsa-miR-642a-5p, hsa-miR-4697-5p, hsa-miR-6833-3p, hsa-miR-4741, hsa-miR-6888-5p, hsa-miR-30e-3p, hsa-miR-8079, hsa-miR-154-5p, hsa-miR-653-5p, hsa-miR-659-5p, hsa-miR-7109-5p, hsa-miR-3606-3p, hsa-miR-3668, hsa-miR-5197-3p, hsa-miR-4731-5p, hsa-miR-3125, hsa-miR-7151-5p, hsa-miR-376a-3p, hsa-miR-670-5p, hsa-miR-4708-3p, hsa-miR-6082, hsa-miR-766-5p, hsa-miR-3690, hsa-miR-523-5p, hsa-miR-454-5p,
hsa-miR-7848-3p, hsa-miR-6843-3p, hsa-miR-548j-3p, hsa-miR-656-5p, hsa-let-7i-5p, hsa-miR-155-5p, hsa-miR-2053, hsa-miR-200a-3p, hsa-miR-150-3p, hsa-miR-6780b-5p, hsa-miR-1236-3p, hsa-miR-6771-5p, hsa-miR-4524a-3p, hsa-miR-7705, hsa-miR-4729, hsa-miR-585-3p, hsa-miR-3157-3p, hsa-miR-548w, hsa-miR-4749-5p, hsa-miR-125b-1-3p, hsa-miR-597-5p, hsa-miR-193a-5p, hsa-miR-5093, hsa-miR-210-3p, hsa-miR-188-3p,
hsa-miR-3660, hsa-miR-4795-5p, hsa-miR-92b-5p, hsa-miR-3925-3p, hsa-miR-548an, hsa-miR-888-5p, hsa-miR-374a-5p, hsa-miR-518a-5p, hsa-miR-6871-3p, hsa-miR-4753-3p, hsa-miR-324-3p, hsa-miR-6811-5p, hsa-miR-3128, hsa-miR-3161, hsa-miR-6870-3p, hsa-miR-548g-3p, hsa-miR-6503-5p, hsa-miR-548ae-5p, hsa-miR-548az-3p, hsa-miR-5089-5p, hsa-miR-6513-3p, hsa-miR-616-5p, hsa-miR-302b-5p, hsa-miR-181c-5p, hsa-miR-526b-5p,
hsa-miR-514b-3p, hsa-miR-4650-5p, hsa-miR-571, hsa-miR-6810-5p, hsa-miR-548bb-3p, hsa-miR-106b-5p, hsa-miR-6854-5p, hsa-miR-3976, hsa-miR-4651, hsa-miR-5586-3p, hsa-miR-18a-3p, hsa-miR-3168, hsa-miR-4735-3p, hsa-miR-3127-5p, hsa-miR-6785-5p, hsa-miR-6739-5p, hsa-miR-7162-3p, hsa-miR-4649-5p, hsa-miR-4522, hsa-miR-1324, hsa-miR-488-5p, hsa-miR-3613-3p, hsa-miR-302c-3p, hsa-miR-548b-5p, hsa-miR-1252-3p,
hsa-miR-208a-3p, hsa-miR-424-5p, hsa-miR-450a-1-3p, hsa-miR-3617-3p, hsa-miR-510-3p, hsa-miR-765, hsa-miR-548ar-5p, hsa-miR-885-5p, hsa-miR-1277-5p, hsa-miR-4310, hsa-miR-4424, hsa-miR-3198, hsa-miR-6727-5p, hsa-miR-603, hsa-miR-3678-5p, hsa-miR-548aq-3p, hsa-miR-4743-5p, hsa-miR-486-3p, hsa-miR-4467, hsa-miR-412-3p, hsa-miR-636, hsa-miR-6842-3p, hsa-miR-6787-5p, hsa-miR-19b-3p, hsa-miR-7515,
hsa-miR-7154-3p, hsa-miR-922, hsa-miR-3605-5p, hsa-miR-4525, hsa-miR-7111-5p, hsa-miR-6847-5p, hsa-miR-580-3p, hsa-miR-6783-3p, hsa-miR-101-5p, hsa-miR-6770-3p, hsa-miR-152-3p, hsa-miR-6781-3p, hsa-miR-4742-5p, hsa-miR-124-5p, hsa-miR-3148, hsa-miR-6503-3p, hsa-miR-370-5p, hsa-miR-4268, hsa-miR-6765-5p, hsa-miR-24-3p, hsa-miR-548ak, hsa-miR-376b-5p, hsa-miR-4680-5p, hsa-miR-518e-5p, hsa-miR-466,
hsa-miR-493-3p, hsa-miR-4526, hsa-miR-5583-5p, hsa-miR-335-3p, hsa-miR-8068, hsa-miR-874-3p, hsa-miR-1244, hsa-miR-4639-5p, hsa-miR-33a-5p, hsa-miR-200c-5p, hsa-miR-7114-3p, hsa-miR-655-3p, hsa-miR-3141, hsa-miR-4727-5p, hsa-miR-520b-3p, hsa-miR-4667-3p, hsa-miR-3133, hsa-miR-3152-3p, hsa-miR-5695, hsa-miR-656-3p, hsa-miR-4263, hsa-miR-5001-5p, hsa-miR-1206, hsa-miR-4635, hsa-miR-16-2-3p,
hsa-miR-659-3p, hsa-miR-6875-5p, hsa-miR-5003-5p, hsa-miR-1267, hsa-miR-2110, hsa-miR-122-3p, hsa-miR-6884-5p, hsa-miR-320e, hsa-miR-376c-5p, hsa-miR-1299, hsa-miR-3074-3p, hsa-miR-3650, hsa-miR-5587-3p, hsa-miR-4668-5p, hsa-miR-223-3p, hsa-let-7c-3p, hsa-miR-376a-5p, hsa-miR-33b-5p, hsa-miR-3170, hsa-miR-6816-5p, hsa-miR-4646-5p, hsa-miR-2467-5p, hsa-miR-6516-3p, hsa-miR-8081, hsa-miR-6884-3p,
hsa-miR-518d-5p, hsa-miR-196a-3p, hsa-miR-548c-3p, hsa-miR-1226-3p, hsa-miR-6867-5p, hsa-miR-151a-3p, hsa-miR-373-5p, hsa-miR-767-5p, hsa-miR-4762-5p, hsa-miR-548z, hsa-miR-135b-5p, hsa-miR-6507-3p, hsa-miR-3692-5p, hsa-miR-4798-5p, hsa-miR-1972, hsa-miR-4260, hsa-miR-371b-3p, hsa-miR-4537, hsa-miR-4779, hsa-miR-338-5p, hsa-miR-6751-5p, hsa-miR-6769a-5p, hsa-miR-378c, hsa-miR-607, hsa-miR-329-5p,
hsa-miR-7703, hsa-miR-514a-3p, hsa-miR-1252-5p, hsa-miR-106a-5p, hsa-miR-6878-5p, hsa-miR-7110-5p, hsa-miR-7107-3p, hsa-miR-492, hsa-miR-7843-3p, hsa-miR-454-3p, hsa-miR-548q, hsa-miR-197-5p, hsa-miR-92a-2-5p, hsa-miR-129-5p, hsa-miR-7854-3p, hsa-miR-1183, hsa-miR-3616-5p, hsa-miR-509-3-5p, hsa-miR-378e, hsa-miR-4803, hsa-miR-499b-3p, hsa-miR-548i, hsa-miR-4691-5p, hsa-miR-877-5p, hsa-miR-6089,
hsa-miR-3184-5p, hsa-miR-4660, hsa-miR-494-5p, hsa-miR-1247-3p, hsa-miR-5195-3p, hsa-miR-6787-3p, hsa-miR-4640-3p, hsa-miR-550b-2-5p, hsa-miR-138-5p, hsa-miR-2278, hsa-miR-4694-5p, hsa-miR-1297, hsa-miR-4775, hsa-miR-6776-5p, hsa-miR-25-5p, hsa-miR-4324, hsa-miR-6887-5p, hsa-miR-3678-3p, hsa-miR-6814-5p, hsa-miR-924, hsa-miR-548y, hsa-miR-650, hsa-miR-1245a, hsa-miR-6811-3p, hsa-miR-181a-3p,
hsa-miR-5580-5p, hsa-miR-1272, hsa-miR-6817-3p, hsa-miR-5588-3p, hsa-miR-6871-5p, hsa-miR-6818-3p, hsa-miR-514b-5p, hsa-miR-6892-3p, hsa-miR-1199-3p, hsa-miR-4530, hsa-miR-6736-5p, hsa-miR-4688, hsa-miR-6501-3p, hsa-miR-6760-5p, hsa-miR-548av-5p, hsa-miR-203a-5p, hsa-miR-6774-5p, hsa-miR-3202, hsa-miR-4277, hsa-miR-449a, hsa-miR-663a, hsa-miR-214-3p, hsa-miR-654-5p, hsa-miR-4429, hsa-miR-3192-3p
